Disease: autosomal recessive spinocerebellar ataxia 2
Species: Homo sapiens
Database: Rat Genome Database disease ontology annotations
Description: An autosomal recessive cerebellar ataxia that is characterized by juvenile onset of progressive cerebellar ataxia, axonal sensorimotor peripheral neuropathy, and increased serum alpha-fetoprotein, and has material basis in homozygous or compound heterozygous mutation in the senataxin gene on chromosome 9q34.
Identifier: DOID:0080061
Synonyms: Cerebellar Hypoplasia, Nonprogressive Norman Type; Cerebelloparenchymal Disorder III; congenital cerebellar granular cell hypoplasia and mental retardation; CPD3; CPD III; PMPCA-RELATED CONDITION
Parent terms: is a autosomal recessive cerebellar ataxia; is a primary cerebellar degeneration
Evidence codes: EXP inferred from experiment; IAGP association of genotype and phenotype

Genes annotated directly (1):
- PMPCA (peptidase, mitochondrial processing subunit alpha): EXP from CTD; IAGP from ClinVar; IAGP from OMIM; 3 more
